Organism: Homo sapiens
Source: xCell

Signature 1 from ENCODE (25):
TAF15, ERGIC3, ZBTB22, MLLT1, DYNLL1, COPS6, MAPK3, ASH2L, TXN2, MYBPC2, P4HB, SLC6A13, GGCX, PTGER1, CDK4, HIC1, CBX6, ADCY3, PRDM11, BCKDK, ZNF444, TMEM184B, TMED1, S1PR2, MIER2

Signature 2 from ENCODE (97):
- PFN1 (profilin 1)
- GAR1 (GAR1 ribonucleoprotein)
- VPS4A (vacuolar protein sorting 4 homolog A)
- CBX6 (chromobox 6)
- LZTR1 (leucine zipper like post translational regulator 1)
- GIPC1 (GIPC PDZ domain containing family member 1)
- LZTS1 (leucine zipper tumor suppressor 1)
- CTBP1 (C-terminal binding protein 1)
- CDK4 (cyclin dependent kinase 4)
- MLXIP (MLX interacting protein)
- TRIM3 (tripartite motif containing 3)
- YIF1A (Yip1 interacting factor homolog A, membrane trafficking protein)
- ERAL1 (Era like 12S mitochondrial rRNA chaperone 1)
- TAB1 (TGF-beta activated kinase 1 (MAP3K7) binding protein 1)
- AP3D1 (adaptor related protein complex 3 subunit delta 1)
- PKNOX2 (PBX/knotted 1 homeobox 2)
- INTS15 (integrator complex subunit 15)
- CIC (capicua transcriptional repressor)
- TMED1 (transmembrane p24 trafficking protein 1)
- TMEM185B (transmembrane protein 185B)
- MIER2 (MIER family member 2)
- TIMM44 (translocase of inner mitochondrial membrane 44)
- DMWD (DM1 locus, WD repeat containing)
- MED16 (mediator complex subunit 16)
- ZNF768 (zinc finger protein 768)
- TSEN34 (tRNA splicing endonuclease subunit 34)
- PSMD8 (proteasome 26S subunit, non-ATPase 8)
- ISLR (immunoglobulin superfamily containing leucine rich repeat)
- RNF41 (ring finger protein 41)
- COPZ1 (coat protein complex I subunit zeta 1)
- ASH2L (ASH2 like, histone lysine methyltransferase complex subunit)
- MYBPH (myosin binding protein H)
- TNXB (tenascin XB)
- TMEM115 (transmembrane protein 115)
- CTDSP2 (CTD small phosphatase 2)
- RALY (RALY heterogeneous nuclear ribonucleoprotein)
- SLC6A13 (solute carrier family 6 member 13)
- ARNT (aryl hydrocarbon receptor nuclear translocator)
- COPS6 (COP9 signalosome subunit 6)
- DMAC2 (distal membrane arm assembly component 2)
- ZFTA (zinc finger translocation associated)
- CALR (calreticulin)
- MYBPC2 (myosin binding protein C2)
- TXLNA (taxilin alpha)
- TOM1L2 (target of myb1 like 2 membrane trafficking protein)
- MMP11 (matrix metallopeptidase 11)
- TXN2 (thioredoxin 2)
- TM9SF1 (transmembrane 9 superfamily member 1)
- MAPK3 (mitogen-activated protein kinase 3)
- ADAMTS12 (ADAM metallopeptidase with thrombospondin type 1 motif 12)
- PTGER1 (prostaglandin E receptor 1)
- PPP2R5D (protein phosphatase 2 regulatory subunit B'delta)
- GMPPA (GDP-mannose pyrophosphorylase A)
- ZBTB22 (zinc finger and BTB domain containing 22)
- ATP5MC1 (ATP synthase membrane subunit c locus 1)
- DYNLL1 (dynein light chain LC8-type 1)
- KCNAB3 (potassium voltage-gated channel subfamily A regulatory beta subunit 3)
- TMEM184B (transmembrane protein 184B)
- PRDM11 (PR/SET domain 11)
- NDUFB7 (NADH:ubiquinone oxidoreductase subunit B7)
- BCKDK (branched chain keto acid dehydrogenase kinase)
- IRF2BP1 (interferon regulatory factor 2 binding protein 1)
- TAF15 (TATA-box binding protein associated factor 15)
- AHDC1 (AT-hook DNA binding motif containing 1)
- TMEM161A (transmembrane protein 161A)
- C19orf53 (chromosome 19 open reading frame 53)
- WDR6 (WD repeat domain 6)
- HPS6 (HPS6 biogenesis of lysosomal organelles complex 2 subunit 3)
- S1PR2 (sphingosine-1-phosphate receptor 2)
- LMOD1 (leiomodin 1)
- ZFPL1 (zinc finger protein like 1)
- USP22 (ubiquitin specific peptidase 22)
- HIC1 (HIC ZBTB transcriptional repressor 1)
- TRIM27 (tripartite motif containing 27)
- RAB35 (RAB35, member RAS oncogene family)
- NDUFB1 (NADH:ubiquinone oxidoreductase subunit B1)
- P4HB (prolyl 4-hydroxylase subunit beta)
- PCDHGA9 (protocadherin gamma subfamily A, 9)
- ATP5PF (ATP synthase peripheral stalk subunit F6)
- KIF22 (kinesin family member 22)
- ARFRP1 (ARF related protein 1)
- LMAN2 (lectin, mannose binding 2)
- NNAT (neuronatin)
- AKR7A2 (aldo-keto reductase family 7 member A2)
- KDELR1 (KDEL endoplasmic reticulum protein retention receptor 1)
- ELK1 (ETS transcription factor ELK1)
- ZNF444 (zinc finger protein 444)
- MYL11 (myosin light chain 11)
- ADCY3 (adenylate cyclase 3)
- ZNF500 (zinc finger protein 500)
- ERGIC3 (ERGIC and golgi 3)
- PPP2CB (protein phosphatase 2 catalytic subunit beta)
- GGCX (gamma-glutamyl carboxylase)
- MLLT1 (MLLT1 super elongation complex subunit)
- IL17RC (interleukin 17 receptor C)
- ARF5 (ARF GTPase 5)
- SLC35A2 (solute carrier family 35 member A2)

Signature 3 from ENCODE (94):
ELK1, ZNF771, EDF1, P4HB, SLC6A4, ASH2L, SIRT3, GNAS, SEPTIN9, AKR7A2, LZTR1, PES1, LMAN2, PSMD8, CDK10, TSEN34, DPAGT1, CTDSP2, RALY, WDR6, NDUFB7, SMG5, DDX49, CALR, BCS1L,
ZNF500, TCF25, CBY1, AP3D1, SLC35A2, CUTA, ATP5PF, NDUFS5, NDUFB1, SEC16A, C19orf53, MYBPC2, PPIB, RNF41, NDUFA8, IRF2BP1, TMEM161A, PACS1, USP5, SNX17, TOM1L2, TM9SF1, PSKH1, RAB5B, UBXN6,
DMAC2, ERAL1, SSR2, POFUT1, PCDHGB5, DYNLL1, ARFRP1, MMP11, SGSM3, SEC24C, HPS6, TRIM27, COPZ1, TMEM184B, CHMP2A, GPR173, CBX6, KDELR1, DPF2, DNPEP, PTGER1, PRDM11, ERGIC3, SLC6A13, GMPPA,
GANAB, KCNAB3, OPA3, TAB1, SH3GL1, PKNOX2, DNAJC4, ZBTB22, REM1, MED16, RXRB, PPP2R5D, RPN1, KHSRP, HIC1, TMEM115, ZFPL1, MYL11, EHMT2

Signature 1 from FANTOM (14):
- P2RX1 (purinergic receptor P2X 1)
- MASP1 (MBL associated serine protease 1)
- KIF26B (kinesin family member 26B)
- ADAMTS12 (ADAM metallopeptidase with thrombospondin type 1 motif 12)
- ADAMTSL2 (ADAMTS like 2)
- POU2F2 (POU class 2 homeobox 2)
- FLT1 (fms related receptor tyrosine kinase 1)
- HTR2B (5-hydroxytryptamine receptor 2B)
- HAND2 (heart and neural crest derivatives expressed 2)
- KSR1 (kinase suppressor of ras 1)
- BTN2A1 (butyrophilin subfamily 2 member A1)
- COLEC10 (collectin subfamily member 10)
- S1PR2 (sphingosine-1-phosphate receptor 2)
- GDNF (glial cell derived neurotrophic factor)

Signature 2 from FANTOM (13):
ABTB2 ADAMTS12 ADAMTSL2 COL10A1 COLEC10 DSCR4 FLT1 GDNF HAND2 HTR2B IGF2BP3 MASP1 SLC31A1

Signature 3 from FANTOM (8):
- ADAMTS12 (ADAM metallopeptidase with thrombospondin type 1 motif 12)
- BTN2A1 (butyrophilin subfamily 2 member A1)
- COLEC10 (collectin subfamily member 10)
- FLT1 (fms related receptor tyrosine kinase 1)
- GDNF (glial cell derived neurotrophic factor)
- HTR2B (5-hydroxytryptamine receptor 2B)
- KIF26B (kinesin family member 26B)
- MASP1 (MBL associated serine protease 1)

Cell type: Pericytes
